Organism: Homo sapiens
Source: Probes & Drugs

Targets (27):
- GAK (cyclin G associated kinase): inhibitor; biochemical pActivity 5.94
- CSNK2A2 (casein kinase 2 alpha 2): inhibitor; biochemical pActivity 7.09
- MAP3K20 (mitogen-activated protein kinase kinase kinase 20): inhibitor; biochemical pActivity 6.08
- BCR (BCR activator of RhoGEF and GTPase): inhibitor; biochemical pActivity 7.27
- CDKL5 (cyclin dependent kinase like 5): inhibitor; biochemical pActivity 7.31
- ACVR1 (activin A receptor type 1): inhibitor; biochemical pActivity 7.9
- MAP2K5 (mitogen-activated protein kinase kinase 5): inhibitor; biochemical pActivity 5.63
- COX5A (cytochrome c oxidase subunit 5A): inhibitor; biochemical pActivity 5.89
- CAMKK2 (calcium/calmodulin dependent protein kinase kinase 2): inhibitor; biochemical pActivity 5.67
- CSNK2A1 (casein kinase 2 alpha 1): inhibitor; biochemical pActivity 6.64
- BMPR1A (bone morphogenetic protein receptor type 1A): inhibitor; biochemical pActivity 6.45
- ABL2 (ABL proto-oncogene 2, non-receptor tyrosine kinase): inhibitor; biochemical pActivity 6.32
- TGFBR1 (transforming growth factor beta receptor 1): inhibitor; biochemical pActivity 6.34
- CLK1 (CDC like kinase 1): inhibitor; biochemical pActivity 5.97
- GSK3B (glycogen synthase kinase 3 beta): biochemical pActivity 7.8; cellular pActivity 5.4
- IRAK3 (interleukin 1 receptor associated kinase 3): inhibitor; biochemical pActivity 5.85
- BMP2K (BMP2 inducible kinase): inhibitor; biochemical pActivity 5.69
- ACVR1B (activin A receptor type 1B): inhibitor; biochemical pActivity 6.5
- GSK3A (glycogen synthase kinase 3 alpha): biochemical pActivity 7.8; cellular pActivity 5.4
- ADCK1 (aarF domain containing kinase 1): inhibitor; biochemical pActivity 6.05
- ERBB3 (erb-b2 receptor tyrosine kinase 3): inhibitor; biochemical pActivity 6.06
- CLK4 (CDC like kinase 4): inhibitor; biochemical pActivity 6.0
- ABL1 (ABL proto-oncogene 1, non-receptor tyrosine kinase): inhibitor; biochemical pActivity 6.94
- CSNK2A3 (casein kinase 2 alpha 3): inhibitor; biochemical pActivity 6.64
- ACAD11 (acyl-CoA dehydrogenase family member 11): inhibitor; biochemical pActivity 5.79
- CDK16 (cyclin dependent kinase 16): inhibitor; biochemical pActivity 5.69
- BMPR1B (bone morphogenetic protein receptor type 1B): inhibitor; biochemical pActivity 6.31

Compound: GW784307A
